microRNA set: AHRR
Species: Homo sapiens
Database: miEAA, NPInter mature

microRNAs (37):
- hsa-miR-31-5p
- hsa-miR-485-3p
- hsa-miR-876-3p
- hsa-miR-301a-3p
- hsa-miR-125a-3p
- hsa-miR-548o-3p
- hsa-miR-301b-3p
- hsa-miR-570-3p
- hsa-miR-338-3p
- hsa-miR-326
- hsa-miR-20a-3p
- hsa-miR-503-3p
- hsa-miR-662
- hsa-miR-16-1-3p
- hsa-miR-101-3p
- hsa-miR-19a-3p
- hsa-miR-4319
- hsa-miR-665
- hsa-miR-181b-3p
- hsa-miR-330-3p
- hsa-miR-125b-5p
- hsa-miR-454-3p
- hsa-miR-590-3p
- hsa-miR-6884-5p
- hsa-miR-424-5p
- hsa-miR-1323
- hsa-miR-34a-3p
- hsa-miR-195-3p
- hsa-miR-582-3p
- hsa-miR-1207-3p
- hsa-miR-497-3p
- hsa-miR-21-3p
- hsa-miR-15b-5p
- hsa-miR-634
- hsa-miR-34b-3p
- hsa-miR-548d-3p
- hsa-miR-4310
